Gene set: STL polyomavirus large T antigen
Species: Homo sapiens
Database: Enrichr library Virus-Host PPI P-HIPSTer 2020
Set type: human proteins that interact, or are predicted to interact, with a virus or viral protein
Resource: http://phipster.org/

Genes (62):
APP, ATM, B2M, BAG3, BRCA1, BRD8, CD8A, CDK2, CNDP2, COPB1, CSNK2A1, CTNNB1, CUL1, CUL3, EGFR, ELAVL1, EP300, ESR1, EZR, FN1, GRB2, GSK3B, H2BC21, HSPA4, HSPA5,
HSPA8, KAT2A, LILRB1, MSN, NCBP1, NDUFA9, PFAS, PPP2R1A, PPP2R1B, RAD23B, RB1, RBL1, RBL2, RPS20, SFN, SRC, STAT1, STAT3, SUMO2, TAP2, TARS1, TK1, TP53, TP63, TP73,
UBC, UBD, UQCR11, VARS1, VCAM1, VCP, YWHAB, YWHAE, YWHAG, YWHAH, YWHAQ, YWHAZ
